Organism: Rattus norvegicus
Source: Rat Genome Database disease ontology annotations
Evidence codes: ISO sequence orthology

Genes annotated directly (1):
- Flnb (filamin B): ISO from ClinVar PMID:25741868

Disease: Absent Patella
Identifier: DOID:9006120
Synonyms: Familial absence of the patella; Familial aplasia of the patella; Patella aplasia-hypoplasia; PTLAH
Parent terms: is a Musculoskeletal Abnormalities
